Curated Gene Ontology annotations of one organism
Evidence codes: ISS sequence or structural similarity

RNA-templated viral transcription (biological process, GO:0039696)
- N (Nucleoprotein): involved in, ISS

negative stranded viral RNA replication (biological process, GO:0039689)
- N: involved in, ISS

Organism: Mammarenavirus mopeiaense
